Disease: congenital muscular dystrophy-dystroglycanopathy type A5
Species: Danio rerio
Database: Alliance of Genome Resources disease annotations
Description: A congenital muscular dystrophy-dystroglycanopathy type A that has material basis in homozygous or compound heterozygous mutation in FKRP on 19q13.32.
Identifier: DOID:0111241
Synonyms: congenital muscular dystrophy-dystroglycanopathy with brain and eye anomalies type A5; MDDGA5; muscular dystrophy-dystroglycanopathy (congenital with brain and eye anomalies), type A, 5; Walker-Warburg syndrome or muscle-eye-brain disease, FKRP-related
Parent terms: is a congenital muscular dystrophy-dystroglycanopathy type A
Evidence codes: IEA electronic annotation

Associated genes (1):
- fkrp (fukutin related protein): implicated via orthology, IEA based on FKRP (Hsa)
